Organism: Homo sapiens
Source: Harmonizome dataset COSMIC Cell Line Gene Mutation Profiles
Set type: cell line
Association: gene-cell line associations by mutation of gene in cell line
Measurement: gene mutation by data aggregation

Genes (736):
A2ML1, ABCA9, ABCB5, ABCF1, ABI3BP, ACAD11, ACAN, ACD, ACE, ACSM4, ACTB, ADAM28, ADAMTS16, ADAMTS18, ADAMTS6, ADAMTS7, ADAMTS8, ADCY4, ADCY8, ADD2, ADGRF5, ADGRG4, ADGRG7, ADGRV1, ADRA1A,
AFM, AHCYL2, AHNAK, AIFM1, AKAP9, AKT3, ALDH1A2, ALDH3A1, AMTN, ANGPT4, ANK3, ANKRD24, ANKRD26, ANKRD39, ANKS1B, ANKS3, ANP32CP, APBB1IP, APOB, ARFIP1, ARHGAP29, ARHGAP33, ARHGAP9, ARHGEF18, ARMC10,
ASIC5, ASPM, ASTN2, ASXL2, ASXL3, ATG9B, ATP11A, ATP13A5, ATRNL1, ATXN3, AXIN1, B4GALNT3, B9D2, BAAT, BCORL1, BHLHE40, BLTP1, BOD1L1, BRAF, BRAT1, BRD7, BRF1, BRSK1, BTNL3, CA4,
CACNA1A, CACNA1F, CACNA2D3, CACNA2D4, CAMK1G, CAMK4, CAMTA1, CAND2, CAP2, CAPN10, CARMIL2, CASP14, CASR, CASZ1, CATSPERB, CATSPERT, CBFA2T3, CBR1, CBX8, CCNB3, CD163, CD1B, CD86, CDC40, CDC42SE2,
CDH8, CEACAM7, CEL, CELA3A, CELSR3, CENPI, CEP295, CEP76, CEP85, CERKL, CERS2, CETN3, CFAP57, CFAP58, CFAP65, CFTR, CHAT, CHFR, CHRM3, CIDEA, CIMAP1C, CLASP1, CLCN6, CLEC3A, CLIP2,
CLK1, CLK2, CLN3, CLNK, CLVS2, CMYA5, CNOT12, COL18A1, COL4A1, COL4A4, COL4A5, COL4A6, COL5A1, COL5A2, COL6A6, COL9A2, COPB1, CORO6, CPAMD8, CPLANE2, CR1, CRB1, CRYBB3, CRYBG1, CRYBG2,
CSDC2, CSF1R, CSMD1, CSMD2, CSMD3, CUBN, CYP2C19, CYP2J2, CYP3A7, CYRIA, DAB2IP, DACT2, DAP3, DCLK3, DCXR, DEFB126, DENND2B, DGKI, DICER1, DIP2B, DIRAS2, DLEC1, DNAH14, DNAH5, DNAH6,
DNAH7, DNMT1, DNMT3B, DOP1B, DPRX, DRC8, DRP2, DSCAM, DSCAML1, DST, DYNC2H1, DYRK4, ECI1, EEF1AKMT3, ELOA2, EML1, EML3, ENTPD5, EPB41, EPHB2, EPHB6, EPPK1, ESR2, EVX1, EXOC5,
EXT1, EYA3, FAM20C, FAM234B, FAM27E5, FAM78B, FAM90A20, FANCD2, FANCI, FANK1, FASTKD5, FBLN2, FBN2, FBXL18, FBXO30, FCAR, FCGBP, FER1L6, FGFR1, FLG, FMN2, FMO1, FRAS1, FREM1, FREM2,
FREM3, FSTL5, GABPA, GABRA4, GALNT17, GAPDHS, GARIN4, GBP2, GC, GCK, GCNT3, GLYATL1, GNA13, GPAM, GPX6, GRIA1, GRIA2, GRIN1, GRIN3A, GSTCD, GTSF1L, GUCY1A2, GUCY2C, H1-2, H1-6,
HACL2, HAUS5, HDAC9, HDX, HECW1, HELLS, HEPHL1, HERC2, HLA-DRB1, HNRNPH1, HNRNPM, HS3ST2, HS3ST3B1, HSF1, HSPA4, HTT, IARS2, ICOS, IDO1, IFI16, IFNA8, IFNAR2, IGF2R, IGLON5, IGSF9B,
IL20RA, IL33, IL33R, IL36R, ILDR1, IMP4, INPP5A, INPP5D, INSRR, INTS1, IPPK, IQCC, IQCF1, IQSEC2, IRAG1, IRAK1, IRF9, ISL1, ITCH, ITGAX, ITK, ITPR1, IZUMO1R, KANK2, KANK4,
KAT14, KCNA10, KCNA5, KCNH5, KCNJ8, KCNT2, KCTD15, KDM2A, KDM4B, KIAA0232, KIAA1217, KIF19, KIF26B, KIF4B, KIR2DL3, KLK13, KLRC4, KMT2D, KPNA5, KPNA7, KRT12, KRT23, KRT4, KRT80, KRTAP10-8,
KRTAP4-3, KY, LAMA1, LAMA3, LAMC3, LCT, LMBR1L, LONP1, LPAR4, LRIF1, LRRC15, LRRTM4, MAGEC1, MAGEC3, MAML2, MAP3K15, MAPK15, MARCHF4, MARS1, MAST4, MATK, MATN2, MBTPS2, MCF2, MCM8,
MDN1, MECR, MED12, MEN1, MFHAS1, MGAM, MGAT3, MIS18BP1, MORC1, MORN1, MPP3, MPP7, MRPS5, MRTFB, MT1E, MTA3, MTOR, MUC12, MUC16, MUC17, MUC4, MUC6, MUTYH, MYBPC2, MYH11,
MYH15, MYH2, MYH9, MYLK, MYLK3, MYO18A, MYO18B, MYOZ2, NAALADL2, NACA, NALCN, NAP1L6P, NAPSB, NCOR1, NCR3LG1, NECTIN4, NEIL3, NEK11, NEUROD4, NFASC, NFKBIL1, NHSL2, NINJ2, NKIRAS2, NLRC3,
NLRP5, NLRP8, NLRP9, NME8, NOMO1, NOP2, NOP56, NPRL3, NPSR1, NRG3, NRP1, NRXN1, NT5M, NTN3, NUDT16L1, NUDT8, NXT2, ODAD2, OLFM4, OPRM1, OPTN, OR10G6, OR10G8, OR10G9, OR10H4,
OR10J5, OR13A1, OR13C8, OR1A1, OR1A2, OR1C1, OR1L1, OR1Q1, OR2A2, OR2B11, OR2G3, OR2K2, OR2M3, OR2T2, OR2T4, OR2T6, OR4C11, OR4C5, OR4K5, OR4M1, OR4M2, OR4P4, OR4S2, OR51B4, OR51F2,
OR51Q1, OR52A5, OR52E2, OR56A1, OR5M3, OR5M9, OR6C65, OR6C75, OR6N1, OR6N2, OR7D4, OR8D4, OR9K2, OSBPL7, OTOF, OTOG, OTOP2, OVGP1, PABPC1L, PADI4, PAH, PAPPA, PAX2, PCBP4, PCDH9,
PCDHA3, PCDHB11, PCDHB8, PCMTD2, PCSK5, PCSK6, PEG3, PES1, PFKM, PGAP6, PGLYRP3, PHKG1, PHLDB3, PIK3C2B, PITPNM2, PKD1, PKHD1L1, PKLR, PLA2G4E, PLCB1, PLCL2, PLIN3, PLK2, PLSCR1, PLXDC1,
PLXNA4, PNPLA1, POM121, POMT2, PPFIA2, PPL, PPM1D, PPP1R13B, PPP1R26, PPP1R9A, PPP2R5D, PPP3R2, PRAMEF1, PRAMEF2, PRKCD, PRKCSH, PRLR, PRMT9, PROP1, PRPS2, PRR12, PRRC2A, PSG4, PTCRA, PTGIS,
PTPRA, PTX3, PURG, PXDN, RAPGEF4, RASGRF1, RASGRP1, RBFOX1, RBM47, RBSN, RCC2, RER1, RGL2, RGPD3, RGPD4, RGS7, RGS9, RIMBP2, RLF, RNF113A, ROR2, RP1, RPA3, RPGRIP1, RPGRIP1L,
RPL4, RPL7A, RPN2, RSPH10B2, RTL5, RTN2, RYR2, RYR3, S1PR1, SAXO1, SBNO2, SCAF1, SCAI, SCGN, SCN1A, SCN5A, SEH1L, SELP, SEMA7A, SESN1, SGCZ, SHROOM4, SIGLEC11, SIM1, SIMC1,
SIRPB1, SIRPD, SIT1, SLAMF6, SLC10A3, SLC12A1, SLC22A3, SLC25A35, SLC2A9, SLC4A10, SLC4A7, SLC5A12, SLC6A18, SLC6A19, SLC71A3P, SLC8A1, SLC9A4, SLC9C1, SLC9C2, SLCO1B3, SLCO5A1, SLIT1, SLITRK4, SMG9, SMTNL1,
SNCAIP, SNRPB2, SOAT1, SOHLH1, SORL1, SOS2, SPANXD, SPATA19, SPATA22, SPATA31D1, SPATA31D4, SPATA31F1, SPEG, SPN, SPTA1, SPZ1, SRGAP3, SRPX, SSTR5, STAB2, STAU2, STEAP1B, STK31, STT3B, SV2C,
SVOPL, TAAR8, TACC2, TACR3, TAF9B, TANC1, TAS1R2, TAS2R41, TBC1D22A, TBC1D8B, TBL3, TBX18, TCERG1L, TDRD6, TECPR2, TEPSIN, TEX12, TEX15, THAP4, THEMIS, THSD4, THSD7A, THSD7B, TJP1, TLL1,
TLR4, TMC2, TMC5, TMEM132B, TMEM132C, TMEM132D, TMEM184B, TMEM38A, TMEM94, TMIGD2, TMPRSS11F, TMPRSS13, TMPRSS4, TNFRSF10A, TNFRSF25, TNFSF8, TNNI3K, TNPO3, TNXB, TPH2, TPR, TPTE, TRANK1, TRIM49C, TRIM64C,
TRIP12, TRPV3, TSNARE1, TSPYL6, TTC21A, TTN, TUBA3C, UBE2NL, UBE2S, UBN2, UBQLN1, UBR5, UBXN1, UGT2A3, UGT3A1, ULK4, UNC5CL, USF3, USP11, USP24, USP26, USP29, USP31, VASN, VBP1,
VCPKMT, VIPAS39, VPS13C, VWA5B2, WDPCP, WDR13, WDR87, WNK2, WNK3, WNK4, WNT10A, WTAP, XYLT1, ZBTB11, ZFHX3, ZFHX4, ZIC5, ZIM2, ZNF14, ZNF17, ZNF19, ZNF211, ZNF222, ZNF385C, ZNF496,
ZNF512B, ZNF676, ZNF682, ZNF729, ZNF737, ZNF804A, ZNF808, ZPLD1, ZRANB1, ZRSR2P1, ZSWIM6

Gene list: SW982
disease: synovial sarcoma (Cell Line Ontology, CLO_0009206)
